GO term: amino acid sensor activity
Species: Rattus norvegicus
Database: Gene Ontology annotations
Description: Binding to and responding, e.g. by conformational change, to changes in the cellular level of an amino acid.
Identifier: GO:0140785
Synonyms: amino acid sensing activity
Parent terms: is a molecular sensor activity
Child terms with annotated genes: valine sensor activity (1)
Aspect: molecular function
Evidence codes: IEA electronic annotation; ISO sequence orthology

Genes annotated directly (2):
- Sar1a (secretion associated, Ras related GTPase 1A): enables, IEA; ISO
- Sar1b (secretion associated, Ras related GTPase 1B): enables, IEA; ISO

Further genes annotated to more specific terms (1):
Hdac6
